# nucleoside metabolic process

Organism: Drosophila melanogaster
Source: Gene Ontology annotations
Aspect: biological process
Evidence codes: IEA electronic annotation

The chemical reactions and pathways involving a nucleoside, a nucleobase linked to either beta-D-ribofuranose (a ribonucleoside) or 2-deoxy-beta-D-ribofuranose, (a deoxyribonucleoside), e.g. adenosine, guanosine, inosine, cytidine, uridine and deoxyadenosine, deoxyguanosine, deoxycytidine and thymidine (= deoxythymidine).

Genes annotated directly: involved in, IEA (8):
CG12065, CG16758, CG17224, CG18128, CG31115, CG3788, CG6330, Mtap

Further genes annotated to more specific terms (39):
Enoph, dnk, Gnmt, Nt5b, CG11134, CG13474, Adgf-B, CG8353, Dera, Adi1, CG11158, Sardh, Bhmt, CG5418, CG8349, Adgf-D, Pgm2b, Dark, Adk3, Targ3, Adgf-A, Pgm2a, Sam-S, Adgf-E, Adk1,
Targ2, Ahcy, CG12016, Ada, AhcyL2, cN-IIIB, CG11334, Adk2, CG12177, Adgf-A2, Targ1, CG8360, Adgf-C, AhcyL1

Identifier: GO:0009116
Synonyms: nucleoside metabolism
Parent terms: is a nucleobase-containing small molecule metabolic process; is a carbohydrate derivative metabolic process
Child terms with annotated genes: pyrimidine nucleoside metabolic process (9); ribonucleoside metabolic process (37); 2'-deoxyribonucleoside metabolic process (6); nucleoside biosynthetic process (18); nucleoside catabolic process (20); purine nucleoside metabolic process (34); pyridine nucleoside metabolic process (1)
